Organism: Homo sapiens
Source: DSigDB
Evidence: PubChem bioassay activity

Targets (3):
- ALDH1A1 (aldehyde dehydrogenase 1 family member A1): Potency 6.3096 uM
- TDP1 (tyrosyl-DNA phosphodiesterase 1): Potency 20.5962 uM; Potency 25.929 uM
- VDR (vitamin D receptor): Potency 70.7946 uM

Compound: 4-Hydroxyretinoic acid
